Disease: atrioventricular septal defect
Species: Drosophila melanogaster
Database: Alliance of Genome Resources disease annotations
Description: A congenital heart septal defect characterized by an abnormal or inadequate fusion of the superior and inferior endocardial cushions with the mid portion of the atrial septum and the muscular portion of the ventricular septum, thus allowing extra blood to circulate the lungs.
Identifier: DOID:0050651
Synonyms: Atrioventricular Canal Defect; AVCD; AVC defect; AVSD; ECD; endocardial cushion defect
Parent terms: is a ventricular septal defect; is a atrial heart septal defect
Evidence codes: IEA electronic annotation

Associated genes (10):
- Ccn (Ccn): implicated via orthology, IEA based on Ccn1 (Mmu)
- Creld (Cysteine rich with EGF like domains): implicated via orthology, IEA based on CRELD1 (Hsa)
- Dhc93AB (Dynein heavy chain at 93AB): implicated via orthology, IEA based on Dnah11 (Mmu)
- dpp (decapentaplegic): implicated via orthology, IEA based on Bmp4 (Mmu)
- Eip75B (Ecdysone-induced protein 75B): implicated via orthology, IEA based on Nr1d2 (Mmu)
- Eip78C (Ecdysone-induced protein 78C): implicated via orthology, IEA based on Nr1d2 (Mmu)
- Mks1 (Meckel syndrome, type 1): implicated via orthology, IEA based on Mks1 (Mmu)
- Ndf (Nucleosome-destabilizing factor): implicated via orthology, IEA based on Glyr1 (Mmu)
- Oseg2 (Outer segment 2): implicated via orthology, IEA based on Ift172 (Mmu)
- pnr (pannier): implicated via orthology, IEA based on GATA4 (Hsa), GATA6 (Hsa)
